meiotic spindle
Homo sapiens, Gene Ontology annotations

A spindle that forms as part of meiosis. Several proteins, such as budding yeast Spo21p, fission yeast Spo2 and Spo13, and C. elegans mei-1, localize specifically to the meiotic spindle and are absent from the mitotic spindle.

Identifier: GO:0072687
Parent terms: is a spindle
Child terms with annotated genes: meiotic spindle pole (2); meiotic spindle midzone (1)
Aspect: cellular component
Evidence codes: IBA biological aspect of ancestor; IDA direct assay; IEA electronic annotation; ISS sequence or structural similarity

Genes annotated directly (6):
- TUBB8 (tubulin beta 8 class VIII): located in, IDA PMID:26789871
- HSPA2 (heat shock protein family A (Hsp70) member 2): located in, ISS; IEA
- SIRT2 (sirtuin 2): located in, ISS; IEA
- GSK3B (glycogen synthase kinase 3 beta): is active in, IEA
- SHCBP1L (SHC binding and spindle associated 1 like): is active in, IBA | located in, ISS; IEA
- FBXO5 (F-box protein 5): located in, ISS; IEA

Genes annotated directly: located in, IEA (10):
- ASPM (assembly factor for spindle microtubules)
- BORA (BORA aurora kinase A activator)
- CNTRL (centriolin)
- MAPK15 (mitogen-activated protein kinase 15)
- RPS6KA2 (ribosomal protein S6 kinase A2)
- RSPH1 (radial spoke head component 1)
- SEPTIN1 (septin 1)
- SKA1 (spindle and kinetochore associated complex subunit 1)
- SKA2 (spindle and kinetochore associated complex subunit 2)
- SKA3 (spindle and kinetochore associated complex subunit 3)

Further genes annotated to more specific terms (2):
INCENP, KASH5
